# CYP4A11

Organism: Homo sapiens
Source: miEAA, NPInter mature

microRNAs (2):
hsa-miR-140-3p, hsa-miR-665
